Gene set: PMC3515505-1476-4598-11-71-S1.pdf-7-FBXL10 KDM2B
Species: Homo sapiens
Database: Enrichr library Rummagene transcription factors
Study: PMC3515505
Set type: gene sets mined from supplementary tables of open-access papers
Resource: https://rummagene.com/

Genes (30):
- ADAM17 (ADAM metallopeptidase domain 17)
- ADGRG6 (adhesion G protein-coupled receptor G6)
- BGLAP (bone gamma-carboxyglutamate protein)
- CNDP2 (carnosine dipeptidase 2)
- CRY1 (cryptochrome circadian regulator 1)
- DCAF17 (DDB1 and CUL4 associated factor 17)
- EDF1 (endothelial differentiation related factor 1)
- EHD1 (EH domain containing 1)
- ERICH1 (glutamate rich 1)
- ERLEC1 (endoplasmic reticulum lectin 1)
- JUN (Jun proto-oncogene, AP-1 transcription factor subunit)
- KDM2B (lysine demethylase 2B)
- KLHL42 (kelch like family member 42)
- LIMD1 (LIM domain containing 1)
- METTL21A (methyltransferase 21A, HSPA lysine)
- MOB1B (MOB kinase activator 1B)
- MRPL19 (mitochondrial ribosomal protein L19)
- MRPS16 (mitochondrial ribosomal protein S16)
- NEDD9 (neural precursor cell expressed, developmentally down-regulated 9)
- NRAS (NRAS proto-oncogene, GTPase)
- PTPN1 (protein tyrosine phosphatase non-receptor type 1)
- RMP64 (ribonuclease MRP subunit p64)
- SET (SET nuclear proto-oncogene)
- SETSIP (SET like protein)
- SMAD3 (SMAD family member 3)
- THUMPD1 (THUMP domain 1 NAT10 acetyltransferase adaptor)
- TMED3 (transmembrane p24 trafficking protein 3)
- TOR1A (torsin family 1 member A)
- TPD52 (tumor protein D52)
- TRNP1 (TMF1 regulated nuclear protein 1)
